Stress response: pathogen: signaling
Caenorhabditis elegans, WormCat

Genes (7):
- vhp-1 (Tyrosine-protein phosphatase vhp-1;protein-tyrosine-phosphatase)
- kgb-1 (GLH-binding kinase 1)
- tir-1 (ADP-ribosyl cyclase/cyclic ADP-ribose hydrolase;NAD(+) hydrolase tir-1;Sterile alpha and TIR motif-containing protein 1)
- nsy-1 (Mitogen-activated protein kinase kinase kinase nsy-1;mitogen-activated protein kinase kinase kinase)
- pmk-1 (Mitogen-activated protein kinase pmk-1)
- nck-1 (NCK (Non-Catalytic region of tyrosine Kinase) adaptor protein family)
- mek-1 (Dual specificity mitogen-activated protein kinase kinase mek-1)
